microRNA set: LINC00969
Species: Homo sapiens
Database: miEAA, NPInter mature

microRNAs (4):
- hsa-miR-196b-3p
- hsa-miR-19b-1-5p
- hsa-miR-335-3p
- hsa-miR-3666
